Relations of Homo sapiens COLEC12 in curated interaction databases, through Pathway Commons

COLEC12 interacts with AP2M1 (IntAct/BioGRID) [PMID 26186194, 28514442, 33961781]; APP (BioGRID) [PMID 21832049]; ARHGAP26 (BioGRID) [PMID 33961781]; ATG16L1 (IntAct/BioGRID) [PMID 28514442]; B3GAT3 (IntAct/BioGRID) [PMID 26186194, 28514442, 33961781]; C1QTNF1 (BioGRID) [PMID 33961781]; C1QTNF2 (IntAct/BioGRID) [PMID 26186194, 28514442, 33961781]; CANX (BioGRID) [PMID 35271311]; CD79B (IntAct/BioGRID) [PMID 28514442, 33961781]; CGRRF1 (IntAct/BioGRID) [PMID 26186194, 28514442, 33961781]; CLEC12A (IntAct/BioGRID) [PMID 26186194, 28514442, 33961781]; CLEC2D (IntAct/BioGRID) [PMID 28514442, 33961781]; CLEC4F (BioGRID) [PMID 33961781]; CLGN (BioGRID) [PMID 33961781]; COL8A2 (BioGRID) [PMID 26186194, 28514442, 33961781]; CRP (IntAct) [PMID 26922829]; CSPG5 (IntAct/BioGRID) [PMID 28514442, 33961781]; DPH2 (IntAct/BioGRID) [PMID 28514442, 33961781]; DRD2 (IntAct/BioGRID) [PMID 28514442, 33961781]; ENTREP3 (IntAct/BioGRID) [PMID 28514442]; EXOC1 (IntAct/BioGRID) [PMID 17043677, 31413325]; FBXO2 (BioGRID) [PMID 33961781]; FBXO7 (BioGRID) [PMID 27503909]; FRMD3 (IntAct/BioGRID) [PMID 28514442, 33961781]; FRMD5 (BioGRID) [PMID 33961781].
COLEC12 interacts with FXYD6 (BioGRID) [PMID 33961781]; HOMER1 (IntAct/BioGRID) [PMID 28514442, 33961781]; HSPA8 (IntAct/BioGRID) [PMID 30021884]; IFITM3 (BioGRID) [PMID 34709727]; IKBIP (IntAct/BioGRID) [PMID 28514442, 33961781]; IPPK (IntAct/BioGRID) [PMID 28514442, 33961781]; KIF14 (BioGRID) [PMID 31586073]; KLRG2 (IntAct/BioGRID) [PMID 28514442, 33961781]; LAIR2 (BioGRID) [PMID 33961781]; LAMB1 (IntAct/BioGRID) [PMID 28514442, 33961781]; LAMP2 (BioGRID) [PMID 34079125]; LAMP3 (BioGRID) [PMID 34079125]; LAMTOR1 (BioGRID) [PMID 34079125]; LGALS1 (BioGRID) [PMID 33961781]; LGALS3 (IntAct/BioGRID) [PMID 26186194, 28514442, 33961781]; LGALS7 (BioGRID) [PMID 33961781]; LGALS7B (BioGRID) [PMID 33961781]; LGALS8 (IntAct/BioGRID) [PMID 26186194, 28514442, 33961781]; LGALS9 (IntAct/BioGRID) [PMID 26186194, 28514442, 33961781]; LMAN2L (IntAct/BioGRID) [PMID 28514442, 33961781]; LPAR1 (IntAct/BioGRID) [PMID 26186194, 28514442, 33961781]; MMP2 (IntAct/BioGRID) [PMID 28514442, 33961781]; MMP9 (BioGRID) [PMID 33961781]; NHERF2 (BioGRID) [PMID 33961781]; PDZK1 (BioGRID) [PMID 28514442, 33961781].
COLEC12 interacts with PDZK1P1 (IntAct) [PMID 28514442]; PILRA (IntAct) [PMID 22396535]; PRC1 (BioGRID) [PMID 31586073]; PRNP (BioGRID) [PMID 36543142]; RAB11A (BioGRID) [PMID 34079125]; RAB2A (BioGRID) [PMID 34079125]; RAB4A (BioGRID) [PMID 34079125]; RAB5C (BioGRID) [PMID 34079125]; S1PR1 (BioGRID) [PMID 33961781]; SCARA3 (IntAct/BioGRID) [PMID 26186194, 28514442, 33961781]; SEC61B (BioGRID) [PMID 32788342]; SLC30A4 (IntAct/BioGRID) [PMID 26186194, 28514442]; SMIM5 (BioGRID) [PMID 33961781]; STX7 (BioGRID) [PMID 34079125]; TLR1 (BioGRID) [PMID 33961781]; TMEM126A (BioGRID) [PMID 33961781]; TMEM59 (BioGRID) [PMID 33961781]; TMX1 (IntAct/BioGRID) [PMID 28514442, 33961781]; TSPAN15 (BioGRID) [PMID 33961781]; ZC4H2 (IntAct/BioGRID) [PMID 28514442, 33961781].